Organism: Homo sapiens
Source: Enrichr library lncHUB lncRNA Co-Expression
Set type: genes whose expression correlates most with the named gene across public RNA-seq samples
Resource: https://amp.pharm.mssm.edu/lnchub/

Genes (100):
- ABCA9 (ATP binding cassette subfamily A member 9)
- ACVRL1 (activin A receptor like type 1)
- ADAMTS2 (ADAM metallopeptidase with thrombospondin type 1 motif 2)
- ADAMTS5 (ADAM metallopeptidase with thrombospondin type 1 motif 5)
- ADAP2 (ArfGAP with dual PH domains 2)
- AIF1 (allograft inflammatory factor 1)
- AIRIM (AFG2 interacting ribosome maturation factor)
- AKIRIN1 (akirin 1)
- BABAM2 (BRISC and BRCA1 A complex member 2)
- BMP1 (bone morphogenetic protein 1)
- C15orf61 (chromosome 15 open reading frame 61)
- C1orf50 (chromosome 1 open reading frame 50)
- C1QA (complement C1q A chain)
- C1QB (complement C1q B chain)
- C1QC (complement C1q C chain)
- C5orf34 (chromosome 5 open reading frame 34)
- CALHM2 (calcium homeostasis modulator family member 2)
- CD14 (CD14 molecule)
- CD163L1 (CD163 molecule like 1)
- CD209 (CD209 molecule)
- CD248 (CD248 molecule)
- CDK16 (cyclin dependent kinase 16)
- CITED4 (Cbp/p300 interacting transactivator with ED-rich tail 4)
- CLEC3B (C-type lectin domain family 3 member B)
- CLEC4G (C-type lectin domain family 4 member G)
- CMKLR1 (chemerin chemokine-like receptor 1)
- DBN1 (drebrin 1)
- DIRC1 (disrupted in renal carcinoma 1)
- DPT (dermatopontin)
- EBF2 (EBF transcription factor 2)
- EMILIN2 (elastin microfibril interfacer 2)
- EMP3 (epithelial membrane protein 3 (MAM blood group))
- EXO5 (exonuclease 5)
- EXOSC7 (exosome component 7)
- F13A1 (coagulation factor XIII A chain)
- FAM9C (family with sequence similarity 9 member C)
- FBN1 (fibrillin 1)
- FFAR3 (free fatty acid receptor 3)
- FGF16 (fibroblast growth factor 16)
- FOLR2 (folate receptor beta)
- FSTL1 (follistatin like 1)
- GFPT2 (glutamine--fructose-6-phosphate transaminase 2)
- GPR42 (G protein-coupled receptor 42)
- GPX8 (glutathione peroxidase 8 (putative))
- HSPA12B (heat shock protein family A (Hsp70) member 12B)
- HTRA3 (HtrA serine peptidase 3)
- IL2RA (interleukin 2 receptor subunit alpha)
- IL36B (interleukin 36 beta)
- ITGA5 (integrin subunit alpha 5)
- LOXL1 (lysyl oxidase like 1)
- LSM10 (LSM10, U7 small nuclear RNA associated)
- LYVE1 (lymphatic vessel endothelial hyaluronan receptor 1)
- MEDAG (mesenteric estrogen dependent adipogenesis)
- MFAP5 (microfibril associated protein 5)
- MS4A4A (membrane spanning 4-domains A4A)
- MXRA5 (matrix remodeling associated 5)
- MYCBP (MYC binding protein)
- MYRFL (myelin regulatory factor like)
- NDUFS5 (NADH:ubiquinone oxidoreductase subunit S5)
- OR2Y1 (olfactory receptor family 2 subfamily Y member 1)
- OR6C74 (olfactory receptor family 6 subfamily C member 74)
- OR8D2 (olfactory receptor family 8 subfamily D member 2)
- P3H1 (prolyl 3-hydroxylase 1)
- PABPC4 (poly(A) binding protein cytoplasmic 4)
- PAMR1 (peptidase domain containing associated with muscle regeneration 1)
- PI16 (peptidase inhibitor 16)
- PIGC (phosphatidylinositol glycan anchor biosynthesis class C)
- PLAC9 (placenta associated 9)
- PPIE (peptidylprolyl isomerase E)
- PSG11 (pregnancy specific beta-1-glycoprotein 11)
- PSG2 (pregnancy specific beta-1-glycoprotein 2)
- PSMB2 (proteasome 20S subunit beta 2)
- PTGIS (prostaglandin I2 synthase)
- PTX3 (pentraxin 3)
- RAB3IL1 (RAB3A interacting protein like 1)
- RAP1B (RAP1B, member of RAS oncogene family)
- RCN3 (reticulocalbin 3)
- RLF (RLF zinc finger)
- RNASE1 (ribonuclease A family member 1, pancreatic)
- S1PR2 (sphingosine-1-phosphate receptor 2)
- SCARA5 (scavenger receptor class A member 5)
- SIGLEC1 (sialic acid binding Ig like lectin 1)
- SLC24A1 (solute carrier family 24 member 1)
- SNIP1 (Smad nuclear interacting protein 1)
- SNX21 (sorting nexin family member 21)
- STK40 (serine/threonine kinase 40)
- TEX29 (testis expressed 29)
- TIMD4 (T cell immunoglobulin and mucin domain containing 4)
- TIMP1 (TIMP metallopeptidase inhibitor 1)
- TMEM239 (transmembrane protein 239)
- TRAM2 (translocation associated membrane protein 2)
- TWIST2 (twist family bHLH transcription factor 2)
- TXNDC8 (thioredoxin domain containing 8)
- UAP1 (UDP-N-acetylglucosamine pyrophosphorylase 1)
- VASH2 (vasohibin 2)
- VASN (vasorin)
- WDR70 (WD repeat domain 70)
- YBX1 (Y-box binding protein 1)
- ZFP69 (ZFP69 zinc finger protein)
- ZMPSTE24 (zinc metallopeptidase STE24)

Gene list: EGFLAM-AS2
